# atrial cardiac muscle tissue morphogenesis (GO:0055009)

Organism: Danio rerio
Source: FishEnrichr library GO Biological Process GeneRIF Predicted zscore
Set type: genes predicted for the term from their co-expression with genes already linked to it

Genes (95):
- actc2 (actin, alpha, cardiac muscle 2)
- actn2b (actinin, alpha 2b)
- adgra2 (adhesion G protein-coupled receptor A2)
- ahr2 (aryl hydrocarbon receptor 2)
- aqp8a.1 (aquaporin 8a, tandem duplicate 1)
- avpr1aa (arginine vasopressin receptor 1Aa)
- bmp10 (bone morphogenetic protein 10)
- cap2 (cyclase associated actin cytoskeleton regulatory protein 2)
- cav1 (caveolin 1)
- cdh2 (cadherin 2, type 1, N-cadherin (neuronal))
- cdh5 (cadherin 5)
- cdon (cell adhesion associated, oncogene regulated)
- creb3l2 (cAMP responsive element binding protein 3 like 2)
- dtnba (dystrobrevin, beta a)
- dusp6 (dual specificity phosphatase 6)
- ednraa (endothelin receptor type Aa)
- efnb2b (ephrin B2b)
- eng (endoglin)
- epas1b (endothelial PAS domain protein 1b)
- ephb4b (eph receptor B4b)
- fermt2 (FERM domain containing kindlin 2)
- fgf3 (fibroblast growth factor 3)
- flt1 (fms related receptor tyrosine kinase 1)
- foxc1a (forkhead box C1a)
- foxc1b (forkhead box C1b)
- gapdh (glyceraldehyde-3-phosphate dehydrogenase)
- gas6 (growth arrest specific 6)
- gata5 (GATA binding protein 5)
- gata6 (GATA binding protein 6)
- ghrb (growth hormone receptor b)
- gna12a (G protein subunit alpha 12a)
- heg1 (heart development protein with EGF like domains 1)
- hgfa (hepatocyte growth factor a)
- hspb11 (heat shock protein, alpha-crystallin-related, b11)
- hspb7 (heat shock protein family B (small) member 7)
- igf2b (insulin like growth factor 2b)
- igfbp6b (insulin like growth factor binding protein 6b)
- il6st (interleukin 6 cytokine family signal transduce)
- inppl1a (inositol polyphosphate phosphatase like 1a)
- itga5 (integrin subunit alpha 5)
- itgb1a (integrin subunit beta 1a)
- jam3b (junctional adhesion molecule 3b)
- kank3 (KN motif and ankyrin repeat domains 3)
- kcnh6a (potassium voltage-gated channel subfamily H member 6a)
- kdr (kinase insert domain receptor (a type III receptor tyrosine kinase))
- kdrl (kinase insert domain receptor like)
- ldb3a (LIM domain binding 3a)
- lpp (LIM domain containing preferred translocation partner in lipoma)
- lrrc39 (leucine rich repeat containing 39)
- ltbp3 (latent transforming growth factor beta binding protein 3)
- macf1a (microtubule actin crosslinking factor 1a)
- mcamb (melanoma cell adhesion molecule b)
- mef2ca (myocyte enhancer factor 2ca)
- meis1b (Meis homeobox 1 b)
- mical2a (microtubule associated monooxygenase, calponin and LIM domain containing 2a)
- msna (moesin a)
- msrb3 (methionine sulfoxide reductase B3)
- mustn1b (musculoskeletal, embryonic nuclear protein 1b)
- myh10 (myosin, heavy chain 10, non-muscle)
- myo18ab (myosin XVIIIA b)
- myo1cb (myosin Ic, paralog b)
- myo1ea (myosin IEa)
- nkx2-5 (NK2 homeobox 5)
- notch1b (notch receptor 1b)
- nppa (natriuretic peptide A)
- nppb (natriuretic peptide B)
- plod1a (procollagen-lysine, 2-oxoglutarate 5-dioxygenase 1a)
- popdc1 (popeye domain cAMP effector 1)
- popdc2 (popeye domain cAMP effector 2)
- ppp2r3a (protein phosphatase 2, regulatory subunit B'', alpha)
- rbm24a (RNA binding motif protein 24a)
- rnf207b (ring finger protein 207b)
- rock2a (rho-associated, coiled-coil containing protein kinase 2a)
- slit3 (slit homolog 3 (Drosophila))
- smyd1b (SET and MYND domain containing 1b)
- spry4 (sprouty homolog 4 (Drosophila))
- tbx20 (T-box transcription factor 20)
- tbx5a (T-box transcription factor 5a)
- tgfb2 (transforming growth factor, beta 2)
- tgfb3 (transforming growth factor, beta 3)
- tie1 (tyrosine kinase with immunoglobulin-like and EGF-like domains 1)
- tmem88a (transmembrane protein 88 a)
- tnnt2a (troponin T type 2a (cardiac))
- tp53bp2a (tumor protein p53 binding protein, 2a)
- tpm4a (tropomyosin 4a)
- trim63a (tripartite motif containing 63a)
- trpv4 (transient receptor potential cation channel, subfamily V, member 4)
- unc45b (unc-45 myosin chaperone B)
- vclb (vinculin b)
- vdac2 (voltage-dependent anion channel 2)
- vgll4b (vestigial-like family member 4b)
- wnt5b (wingless-type MMTV integration site family, member 5b)
- wwtr1 (WW domain containing transcription regulator 1)
- yap1 (Yes1 associated transcriptional regulator)
- zeb1b (zinc finger E-box binding homeobox 1b)
